Organism: Gallus gallus
Source: miEAA, GO Annotations indirect mature

microRNAs (1):
- gga-miR-221-3p

microRNA set: cartilage condensation (GO:0001502)
